Disease: CLL progression
Species: Homo sapiens
Database: DisGeNET, all sources
UMLS: C1740827
Class: Neoplastic Process

Score below 0.1, mostly text-mined (28):
- TP53 (tumor protein p53)
- BTK (Bruton tyrosine kinase)
- MMP9 (matrix metallopeptidase 9)
- BIRC3 (baculoviral IAP repeat containing 3)
- CAV1 (caveolin 1)
- CTNNB1 (catenin beta 1)
- GNAS (GNAS complex locus)
- IFNG (interferon gamma)
- LYN (LYN proto-oncogene, Src family tyrosine kinase)
- NOTCH1 (notch receptor 1)
- PRKN (parkin RBR E3 ubiquitin protein ligase)
- PLCG2 (phospholipase C gamma 2)
- TNF (tumor necrosis factor)
- ZNF224 (zinc finger protein 224)
- FZD3 (frizzled class receptor 3)
- TCL1A (TCL1 family AKT coactivator A)
- TNFSF11 (TNF superfamily member 11)
- NCOA1 (nuclear receptor coactivator 1)
- TNFRSF11A (TNF receptor superfamily member 11a)
- ROCK2 (Rho associated coiled-coil containing protein kinase 2)
- TCL1B (TCL1 family AKT coactivator B)
- SF3B1 (splicing factor 3b subunit 1)
- IGHV4-39 (immunoglobulin heavy variable 4-39)
- SMYD2 (SET and MYND domain containing 2)
- AICDA (activation induced cytidine deaminase)
- SMYD3 (SET and MYND domain containing 3)
- MUL1 (mitochondrial E3 ubiquitin protein ligase 1)
- CBLL2 (Cbl proto-oncogene like 2)
